Organism: Homo sapiens
Source: Human Phenotype Ontology gene annotations

Genes with this phenotype in their diseases (1):
- CFD (complement factor D): recurrent Neisseria infections due to factor D deficiency (OMIM:613912, 1/1)

Phenotype: Partial functional complement factor D deficiency
A partial reduction in level of the complement component Factor D in circulation.
Identifier: HP:0008338
Synonyms: Partial functional adipsin deficiency; Partial functional factor d deficiency
Parent terms: is a Reduced circulating complement concentration
